beryllium
Homo sapiens, Harmonizome dataset GeneRIF Biological Term Annotations

Set type: biological term
Association: gene-biological term associations from literature-supported statements describing functions of genes
Measurement: association by literature curation

Genes (9):
TNF, HLA-DRB1, IL1A, NT5M, BTNL2, HLA-DPB1, TGFB1, CCR5, ICAM1
